Organism: Homo sapiens
Source: GenCC gene-disease validity submissions

Genes (1):
- CLPB (ClpB family mitochondrial disaggregase): strong (autosomal dominant, Labcorp Genetics (formerly Invitae)) PMID:34115842 PMID:34140661

Disease: neutropenia, severe congenital, 9, autosomal dominant
Identifier: MONDO:0030726
